GO term: regulation of dopamine receptor signaling pathway
Species: Bos taurus
Database: Gene Ontology annotations
Description: Any process that modulates the frequency, rate or extent of a dopamine receptor signaling pathway activity. A dopamine receptor signaling pathway is the series of molecular signals generated as a consequence of a dopamine receptor binding to one of its physiological ligands.
Identifier: GO:0060159
Synonyms: regulation of dopamine receptor signalling pathway
Parent terms: is a regulation of G protein-coupled receptor signaling pathway
Regulates: regulates G protein-coupled dopamine receptor signaling pathway
Child terms with annotated genes: negative regulation of dopamine receptor signaling pathway (2); positive regulation of dopamine receptor signaling pathway (4); regulation of adenylate cyclase-inhibiting dopamine receptor signaling pathway (1)
Aspect: biological process
Evidence codes: IBA biological aspect of ancestor; IEA electronic annotation; ISS sequence or structural similarity

Genes annotated directly (2):
- DTNBP1 (dystrobrevin binding protein 1): involved in, ISS
- LRRK2 (leucine rich repeat kinase 2): involved in, IBA; IEA

Further genes annotated to more specific terms (5):
- CAV2 (caveolin 2)
- PALM (paralemmin)
- PRKCB (protein kinase C beta)
- PRMT5 (protein arginine methyltransferase 5)
- VPS35 (VPS35 retromer complex component)
